# Frank-Ter Haar syndrome

Organism: Xenopus tropicalis
Source: Alliance of Genome Resources disease annotations
Evidence codes: IEA electronic annotation

An otopalatodigital syndrome spectrum disorder characterized by megalocornea, multiple skeletal anomalies, characteristic facial dysmorphism (wide fontanels, prominent forehead, hypertelorism, prominent eyes, full cheeks, and micrognathia) and developmental delay that has material basis in homozygous or compound heterozygous mutation in the SH3PXD2B gene on chromosome 5q35.1.

Associated genes (1):
- sh3pxd2b (SH3 and PX domains 2B): implicated via orthology, IEA based on SH3PXD2B (Hsa), Sh3pxd2b (Mmu)

Identifier: DOID:0111789
Synonyms: BORRONE DERMATOCARDIOSKELETAL SYNDROME; Borrone Di Rocco Crovato Syndrome; FTHS; megalocornea, multiple skeletal anomalies, and developmental delay; Melnick-Needles syndrome, autosomal recessive; SH3PXD2B-RELATED CONDITION
Parent terms: is a autosomal recessive disease; is a otopalatodigital syndrome spectrum disorder; is a congenital heart disease; is a syndrome; is a skin disease; is a arthropathy; is a Developmental Disabilities; is a mitral valve prolapse
